phenol-containing compound biosynthetic process
Caenorhabditis elegans, Gene Ontology annotations

The chemical reactions and pathways resulting in the formation of a phenol, any compound containing one or more hydroxyl groups directly attached to an aromatic carbon ring.

Identifier: GO:0046189
Synonyms: phenol-containing compound anabolism; phenol-containing compound biosynthesis; phenol-containing compound formation; phenol-containing compound synthesis
Parent terms: is a biosynthetic process; is a phenol-containing compound metabolic process
Child terms with annotated genes: octopamine biosynthetic process (2); catechol-containing compound biosynthetic process (5); serotonin biosynthetic process (8); melanin biosynthetic process (2)
Aspect: biological process
Evidence codes: IEA electronic annotation

Genes annotated directly (2):
- cat-2 (Biopterin-dependent aromatic amino acid hydroxylase family profile domain-containing protein;Tyrosine 3-monooxygenase): involved in, IEA
- pah-1 (Phenylalanine-4-hydroxylase): involved in, IEA

Further genes annotated to more specific terms (11):
- daf-19 (RFX-like transcription factor daf-19)
- tdc-1 (Tyrosine decarboxylase)
- unc-43 (Calcium/calmodulin-dependent protein kinase II association-domain domain-containing protein;Calcium/calmodulin-dependent protein kinase type II)
- atf-7 (Transcription factor atf-7)
- hdl-1 (putative aromatic-L-amino-acid decarboxylase)
- tir-1 (ADP-ribosyl cyclase/cyclic ADP-ribose hydrolase;NAD(+) hydrolase tir-1;Sterile alpha and TIR motif-containing protein 1)
- basl-1 (Aromatic-L-amino-acid decarboxylase)
- cat-4 (GTP cyclohydrolase 1)
- bas-1 (Aromatic-L-amino-acid decarboxylase)
- tbh-1 (Tyramine beta-hydroxylase)
- lim-4 (LIM/homeobox protein lim-4)
